Structure: fruitless-expressing lobula columnar neuron LC10a
Species: Drosophila melanogaster
Database: Alliance of Genome Resources curated wild-type expression
Description: LC10a neuron that expresses fruitless. In the male, neurons of this class are thought to be involved in female tracking and the orientation of courtship behavior towards the female (Ribeiro et al., 2018).
Identifier: FBbt:00048234
Synonyms: fru+ LC10a neuron
Parent terms: is a fruitless expressing neuron; is a lobula columnar neuron LC10a

Genes expressed here (1):
- fru (fruitless): (adult stage, in situ reporter) PMID:30033367
